# MYRFL (myelin regulatory factor like)

Organism: Homo sapiens
Source: ChEA3 tissue library, other lower GI
Content: genes co-expressed with the factor in samples of this tissue

Co-expressed genes (300):
GRAMD1B, TRIM40, TUBAL3, GATM, HSD17B11, PLA2G12B, IYD, CYP4F12, CDKN2B, KCNJ13, SLC5A4, RALGPS1, GUCY2C, CYP4F3, MGAM, RBM47, HTR4, P2RY2, CCRL2, CAPN13, ABCC6P1, CALM1, CHN2, DGKA, EPB41L3,
TRIM10, VIPR1, GBA3, TMEM229A, RP11-77K12.7, DEPDC7, TLDC2, CYP2C18, ADTRP, SLC51B, SLC25A15, EHHADH, CYP2C19, ABCG8, TNIK, NR1I2, VSIG10, PGCKA1, TIAM2, PNP, SEPHS2, CASP7, CLRN3, CKMT1B, DAB1,
CAPN9, AQP11, LRRC66, SLC5A1, MROH3P, NT5DC1, KBTBD11, GPAT3, SLC28A1, EPB41L4B, DDC, AKR7L, CYP4F2, CIDEC, CYP3A5, OTC, CYP2C9, SCIN, PTPN22, BLNK, GLYCTK, TRPV6, FAM3B, ACOT11, RNF103,
SLC28A2, ANKS4B, OIT3, NAT2, AKR1C3, MTARC2, CHP2, TM4SF20, PBLD, MYO5B, PRSS3, KRT72, CENPV, A1CF, ANO5, F11, SULT1A2, SIGLEC12, SLC17A4, WSCD1, KCNE3, TSPAN8, KCNK10, CCL15, MST1L,
CHKA, GSDMB, RNF186, MEP1B, DQX1, HACL1, ERICH4, NPNT, TMEM236, NPY6RP, HEBP1, PLEKHS1, PLS1, SLC35G1, CCR9, ADH6, CA13, OR7E85P, ACKR4, IGSF23, NCK2, HHLA2, BNIP5, RP11-255M6.1, PDZK1,
EXOC3L4, ABCG5, FUT6, VDR, APOBEC1, RP11-400G3.5, PNLIPRP2, RIPK4, SLC26A3, CAMK2G, SGK2, SLC6A20, HKDC1, IFNLR1, ASAH2, FMO5, CKMT1A, FABP1, SLC5A11, ZNF488, SLC25A20, PTGR1, MYO1A, BEND7, MUCL3,
GNAT3, NPAS2, MALRD1, TRIM36, DLG3, SOWAHA, TNFRSF11A, CIMAP2, SLC5A9, CA7, AGAP9, SMCO4, AADAC, GIPC2, MUC3A, FOXN3, PLCL2, COBL, SOWAHB, CYP2J2, IDH3A, BMP8B, HNF4G, NR3C2, SLC25A34,
RP11-226L15.1, MAPKBP1, DNMBP, TM4SF4, B3GALT5, EMB, DGKD, SGMS2, FOLH1, MRO, PRR13, B3GNT7, CBR1, SLC30A10, ELL3, NGEF, MOGAT2, PTGER4, CHST5, KRT2, TMEM253, PTPRH, BCAR3, CDH17, GRTP1,
SLC6A19, ABCG2, OVOL1, C3orf85, PLEKHA7, CEACAM18, GK, RP11-486M3.3, KCNK5, RP11-309L24.4, RP11-545A16.3, AKR1B10, C1orf115, TTC36, SULT1A1, GALNT7, GPRIN2, BCL2L15, CMBL, ABHD6, MS4A10, TRIM31, REP15, CAPN5, SCP2,
SULT1A4, TREHP1, FLVCR2, PAQR8, TDP2, CDX1, KDM8, RP11-157L3.9, PHLPP2, TMCC3, TMEM171, TMEM150B, EXOC3, SEMA4G, PIWIL4, TRPM5, AQP7, ATP1B1, LMO7, GIMD1, KRT73, AFG3L2, ME2, RNF128, RBP2,
ACOX1, MRPL35, GLUD1, TEP1, KCNQ1, KRT20, PIP5K1B, NAT8B, CDH1, MXD1, FDX1, AKR1C2, FAM3D, DHRS11, SLC2A5, LCT, TINAG, PRR15L, VIL1, TMPRSS2, ACE2, SMLR1, MTTP, CHPT1, SLC2A2,
FAM184A, PFKFB4, LPIN2, ENTPD5, MYCL, GDPD2, SLX1A, SLC37A4, GSTA1, USH1G, TMEM139, C17orf78, ACOX2, SDR16C5, XK, CPNE6, CASP1, DPYD, KHK, ENPEP, ADGRG7, MICAL2, CPT2, SEMA6D, LGALS9C
